# ZNF569 (zinc finger protein 569)

Organism: Homo sapiens
Source: ChEA3 tissue library, breast
Content: genes co-expressed with the factor in samples of this tissue

Co-expressed genes (300):
ZNF420, C4orf46, ZNF354C, PHF6, ZFP69B, VPS26A, STIL, MYBL1, DEPDC1, KLHL15, STAM, ZMYM1, APAF1, SUZ12, TMED5, GLMN, ERI1, CEP97, MELK, CAVIN4, SLFN12, POLR1E, USP28, ANKRD13C, HS2ST1,
CTNNAL1, ZW10, ZFP28, TFAM, CDCA2, SMARCA1, CEP55, PLAA, USP1, TTK, CKAP2, SASS6, RP11-248C1.4, PURG, STMN1, RMI1, CDC27, CHEK1, SLC36A4, RP11-611L7.2, RBBP4, RRAGC, NUF2, CT45A11P, ERCC6L,
TPX2, TUBB, IPO5, DONSON, DLGAP5, GPR180, GGH, RPL39P40, SIRAL1, NDC1, CEP170, HYLS1, ANLN, LRRC40, ZNF614, KCTD9, NUP153, ZNF883, CEP57, CUL4B, KIF18A, SOAT1, NEMP1, ZNF260, NCAPG,
KIF2C, CENPI, CANX, CDCA8, ZNF702P, SSR1, PBK, NDC80, METTL4, CHORDC1, PRIM2, MSH2, CFL2, KIF4A, FAM111B, SNRNP48, BUB1B, SF3A3, ENO1P2, ZNF559-ZNF177, AC009237.17, AC009238.7, WDCP, TOP3A, DTL,
KCNQ5, AK6, GCNT2, OBI1, C18orf54, RP2, AC073415.2, AC114776.1, LBR, ZBTB5, SMIM13, DNAJA1, FOXE1, EXTL2, MAPRE1, AASDHPPT, ZNF699, BLMH, RSPO2, ESCO2, CDC7, ANXA5, DDAH1, BUB1, HSPA14,
MASTL, UAP1, BAG2, ZNF518B, CTC-325H20.7, ZFP82, SOWAHD, KIF11, PNRC2, HASPIN, STAC, LOXL2, POGLUT3, PNMA8A, RAD54L, CTD-2503O16.1, IMPA1, MYH15, DDX50, PAK1IP1, PKN2, ZNF501, FAR1P1, GTF3C4, CNTF,
NECTIN3, AP3B1, PAFAH1B1, HSP90AA1, CUTC, NRDC, HAUS6, ZNHIT6, HNRNPR, ZNF833P, NWD1, RAB23, SNRNP40, CKS2, ETV5, G3BP2, ACSL4, CIP2A, RBL1, ADAM9, VBP1, DDX10, CEP85, RP11-513O17.1, SPAG5,
ZNF391, TIPRL, FBXO5, SLC35A5, CSE1L, AC108463.2, AGTPBP1, FEM1C, CCT6A, NBPF8, RLF, AC084219.2, ERLIN1, ZNF223, SEC22C, GART, RNF182, FCF1P1, RAD18, ZNF607, RGMB, BNIP3P17, GTF2A1, GNPDA1, TCF19,
RNMT, COA7, SMU1, ZFR, ZZZ3, CKAP2L, RIOK2, GAS2L3, PGBD1, SUSD5, SLC41A1, NPAT, CRYZ, POLDIP3, SRPK1, HBS1L, IGFBPL1, RIMOC1, FIGNL1, KIF15, MGAT2, PIMREG, C5orf34, TEX30, ANP32E,
CCNB1, RP11-115C21.4, AC069282.6, TAF5, RSPRY1, DESI2, YTHDF3, QKI, AMD1, SON, HTR1B, MSH6, TOP2A, PLK4, RP1-179N16.3, TWSG1, DIAPH3, KIF20A, JOSD1, KDM4D, RC3H2, ADAMTS3, RP11-598P20.3, SMC2, CNN3,
RBM7, TEX29, ZNF221, CTD-2576D5.2, AURKC, CDKN2C, CORO1C, GINS4, C20orf141, ZIC2, INTS7, NEK2, ZNF184, ZNF571, CHM, ATF2, FGF5, INA, MALT1, SIX1, TTC13, CTD-2062A1.2, RFC4, MED17, NFYA,
RP11-686D22.7, ADORA2B, CUL2, CTC-756D1.1, PNMA2, RPS15AP36, IPO11, GNE, SIM1, ZBTB35, ARSB, EMC1, ARHGAP19, RP11-673E1.3, NOC3L, CAP2, EYA4, PRKDC, XRCC6, PCGF6, IARS1, PAQR3, PSIP1, CDC25A, DYNC1LI1
